glycogen storage disease II
Mus musculus, Rat Genome Database disease ontology annotations

A glycogen storage disease characterized by cardiomyopathy and muscular hypotonia are the cardinal features.

Identifier: DOID:2752
Synonyms: acid alpha-glucosidase deficiency; acid maltase deficiencies; acid maltase deficiency; acid maltase deficiency disease; Adult Glycogen Storage Disease Type II; alpha-1,4-glucosidase deficiencies
Parent terms: is a autosomal recessive disease; is a glycogen storage disease; is a Lysosomal Storage Diseases, Nervous System
Child terms with annotated genes: Cardiac Form of Generalized Glycogenosis (1); Pompe disease, late-onset (1); Pompe disease, infantile-onset (1)
Evidence codes: IAGP association of genotype and phenotype; ISO sequence orthology

Genes annotated directly (3):
- Pik3ca (phosphatidylinositol-4,5-bisphosphate 3-kinase catalytic subunit alpha): ISO from ClinVar PMID:15016963
- Gaa (glucosidase, alpha, acid): IAGP from MouseDO; ISO from ClinVar PMID:10189220; ISO from CTD PMID:11328962; 6 more
- Tnnt2 (troponin T2, cardiac): ISO from CTD PMID:26787432
